protein localization to phagophore assembly site
Rattus norvegicus, Gene Ontology annotations

Any process in which a protein is transported to, or maintained at, the phagophore assembly site (PAS).

Identifier: GO:0034497
Synonyms: protein localisation to phagophore assembly site; protein localization to PAS
Parent terms: is a intracellular protein localization; part of autophagosome assembly
Aspect: biological process
Evidence codes: IBA biological aspect of ancestor; IEA electronic annotation; ISO sequence orthology; ISS sequence or structural similarity

Genes annotated directly (11):
- Arfip2 (ARF interacting protein 2): involved in, ISS; IEA; ISO
- Atg16l1 (autophagy related 16-like 1): acts upstream of or within, ISO | involved in, IEA; ISO
- Atg4b (autophagy related 4B, cysteine peptidase): involved in, ISO
- Atg4d (autophagy related 4D, cysteine peptidase): involved in, IEA; ISO
- Lrba (LPS responsive beige-like anchor protein): involved in, IBA; ISO
- Mfn2 (mitofusin 2): acts upstream of or within, ISO
- Pacs2 (phosphofurin acidic cluster sorting protein 2): acts upstream of or within, ISO | involved in, IBA
- Pik3c3 (phosphatidylinositol 3-kinase, catalytic subunit type 3): acts upstream of or within, ISO
- Rab33b (RAB33B, member RAS oncogene family): involved in, IEA; ISO
- Stx17 (syntaxin 17): acts upstream of or within, ISO
- Wipi2 (WD repeat domain, phosphoinositide interacting 2): acts upstream of or within, ISO | involved in, ISS; IBA; IEA; ISO

Genes annotated directly: involved in, IBA (5):
Atg13, Atg9a, Atg9b, Wdr45, Wipi1
